Organism: Saccharomyces cerevisiae S288C
Source: Saccharomyces Genome Database phenotype annotations

Genes whose perturbation gives this phenotype (1):
- SIS2 (phosphopantothenoylcysteine decarboxylase complex subunit SIS2): null, classical genetics PMID:7565698

Phenotype: ionic stress resistance: decreased (lithium salt)
Parent terms: is a ionic stress resistance: decreased
